Organism: Homo sapiens
Source: Harmonizome dataset Phosphosite Textmining Biological Term Annotations
Set type: biological term
Association: protein-biological term associations by occurrence of biological term in abstracts of publications describing phosphosite on protein
Measurement: association by text-mining

Genes (134):
- NDEL1 (nudE neurodevelopment protein 1 like 1)
- NEFH (neurofilament heavy chain)
- AKT1 (AKT serine/threonine kinase 1)
- HTT (huntingtin)
- CASP6 (caspase 6)
- RHOT1 (ras homolog family member T1)
- EFNB1 (ephrin B1)
- GRIA1 (glutamate ionotropic receptor AMPA type subunit 1)
- EGFR (epidermal growth factor receptor)
- PLXNB1 (plexin B1)
- MAP2 (microtubule associated protein 2)
- CYTH1 (cytohesin 1)
- MAPK1 (mitogen-activated protein kinase 1)
- PTK2 (protein tyrosine kinase 2)
- DOCK7 (dedicator of cytokinesis 7)
- PPP1CA (protein phosphatase 1 catalytic subunit alpha)
- GUCY1B1 (guanylate cyclase 1 soluble subunit beta 1)
- MTOR (mechanistic target of rapamycin kinase)
- PHACTR3 (phosphatase and actin regulator 3)
- FYN (FYN proto-oncogene, Src family tyrosine kinase)
- DNM1 (dynamin 1)
- IGF2BP1 (insulin like growth factor 2 mRNA binding protein 1)
- NCAM1 (neural cell adhesion molecule 1)
- SRC (SRC proto-oncogene, non-receptor tyrosine kinase)
- PPP2CA (protein phosphatase 2 catalytic subunit alpha)
- ARHGAP33 (Rho GTPase activating protein 33)
- FZR1 (fizzy and cell division cycle 20 related 1)
- EPS8 (EGFR pathway substrate 8, signaling adaptor)
- TRIO (trio Rho guanine nucleotide exchange factor)
- TH (tyrosine hydroxylase)
- RACK1 (receptor for activated C kinase 1)
- VANGL2 (VANGL planar cell polarity protein 2)
- KCNQ2 (potassium voltage-gated channel subfamily Q member 2)
- CTNNB1 (catenin beta 1)
- CAMK2A (calcium/calmodulin dependent protein kinase II alpha)
- NGFR (nerve growth factor receptor)
- SCN2A (sodium voltage-gated channel alpha subunit 2)
- L1CAM (L1 cell adhesion molecule)
- MAP1B (microtubule associated protein 1B)
- AURKA (aurora kinase A)
- GSK3B (glycogen synthase kinase 3 beta)
- MBP (myelin basic protein)
- RPS6 (ribosomal protein S6)
- EPHB2 (EPH receptor B2)
- CDK5 (cyclin dependent kinase 5)
- NTRK2 (neurotrophic receptor tyrosine kinase 2)
- RTN4 (reticulon 4)
- SNCA (synuclein alpha)
- MAPK3 (mitogen-activated protein kinase 3)
- DAB1 (DAB adaptor protein 1)
- LMTK2 (lemur tail kinase 2)
- STK11 (serine/threonine kinase 11)
- PPP1R17 (protein phosphatase 1 regulatory subunit 17)
- STMN2 (stathmin 2)
- ITGA4 (integrin subunit alpha 4)
- GAP43 (growth associated protein 43)
- PAK1 (p21 (RAC1) activated kinase 1)
- EPHA8 (EPH receptor A8)
- SMURF1 (SMAD specific E3 ubiquitin protein ligase 1)
- MARK2 (microtubule affinity regulating kinase 2)
- KCNAB2 (potassium voltage-gated channel subfamily A regulatory beta subunit 2)
- STX1B (syntaxin 1B)
- ILK (integrin linked kinase)
- AXIN1 (axin 1)
- NEFL (neurofilament light chain)
- DAPK1 (death associated protein kinase 1)
- LMTK1 (lemur tail kinase 1)
- TIAM1 (TIAM Rac1 associated GEF 1)
- PRKCA (protein kinase C alpha)
- BRSK2 (BR serine/threonine kinase 2)
- DCX (doublecortin)
- NF2 (NF2, moesin-ezrin-radixin like (MERLIN) tumor suppressor)
- RPS6KB1 (ribosomal protein S6 kinase B1)
- EIF4EBP1 (eukaryotic translation initiation factor 4E binding protein 1)
- GJA1 (gap junction protein alpha 1)
- PRKAA1 (protein kinase AMP-activated catalytic subunit alpha 1)
- OLIG1 (oligodendrocyte transcription factor 1)
- PPP1R1B (protein phosphatase 1 regulatory inhibitor subunit 1B)
- STX1A (syntaxin 1A)
- EVL (Enah/Vasp-like)
- KCNA4 (potassium voltage-gated channel subfamily A member 4)
- FZD3 (frizzled class receptor 3)
- RPS6KA1 (ribosomal protein S6 kinase A1)
- MAPK10 (mitogen-activated protein kinase 10)
- FGFR1 (fibroblast growth factor receptor 1)
- DPYSL3 (dihydropyrimidinase like 3)
- PRKCB (protein kinase C beta)
- ENAH (ENAH actin regulator)
- DCC (DCC netrin 1 receptor)
- SLC24A2 (solute carrier family 24 member 2)
- SCN8A (sodium voltage-gated channel alpha subunit 8)
- PDE10A (phosphodiesterase 10A)
- MAPK8IP1 (mitogen-activated protein kinase 8 interacting protein 1)
- SPTBN1 (spectrin beta, non-erythrocytic 1)
- GSK3A (glycogen synthase kinase 3 alpha)
- EPHB1 (EPH receptor B1)
- FLNA (filamin A)
- RET (ret proto-oncogene)
- EPHA4 (EPH receptor A4)
- CRMP1 (collapsin response mediator protein 1)
- KCNA2 (potassium voltage-gated channel subfamily A member 2)
- SYN1 (synapsin I)
- UNC5C (unc-5 netrin receptor C)
- DYRK1A (dual specificity tyrosine phosphorylation regulated kinase 1A)
- NDE1 (nudE neurodevelopment protein 1)
- DOCK6 (dedicator of cytokinesis 6)
- KALRN (kalirin RhoGEF kinase)
- NGEF (neuronal guanine nucleotide exchange factor)
- STMN3 (stathmin 3)
- CREB1 (cAMP responsive element binding protein 1)
- RAPH1 (Ras association (RalGDS/AF-6) and pleckstrin homology domains 1)
- ITGB1 (integrin subunit beta 1)
- PARD6A (par-6 family cell polarity regulator alpha)
- EPHB3 (EPH receptor B3)
- RRAS (RAS related)
- STMN1 (stathmin 1)
- KCNQ3 (potassium voltage-gated channel subfamily Q member 3)
- RELA (RELA proto-oncogene, NF-kB subunit)
- NEK3 (NIMA related kinase 3)
- BRSK1 (BR serine/threonine kinase 1)
- RPTOR (regulatory associated protein of MTOR complex 1)
- AURKB (aurora kinase B)
- DPYSL2 (dihydropyrimidinase like 2)
- RHOT2 (ras homolog family member T2)
- ROBO1 (roundabout guidance receptor 1)
- CFL1 (cofilin 1)
- WASF2 (WASP family member 2)
- DYNLT1 (dynein light chain Tctex-type 1)
- NEFM (neurofilament medium chain)
- ADD2 (adducin 2)
- MAPT (microtubule associated protein tau)
- PARD3 (par-3 family cell polarity regulator)
- NEUROD1 (neuronal differentiation 1)
- TDP1 (tyrosyl-DNA phosphodiesterase 1)

Gene set: axon
The long process of a neuron that conducts nerve impulses, usually away from the cell body to the terminals and varicosities, which are sites of storage and release of neurotransmitter. (Gene Ontology, GO_0030424)
